Disease: autoimmune disease
Species: Danio rerio
Database: Alliance of Genome Resources disease annotations
Description: An immune system disease that is an overactive immune response of the body against substances and tissues normally present in the body resulting from an abnormal functioning of the immune system that results in the production of antibodies or T cell directed against the host tissues.
Identifier: DOID:417
Synonyms: autoimmune diseases; autoimmune hypersensitivity disease; hypersensitivity reaction type II disease
Parent terms: is a immune system disease
Child terms with annotated genes: autoimmune disease of endocrine system (307); autoimmune disease of exocrine system (91); autoimmune disease of gastrointestinal tract (196); autoimmune disease of musculoskeletal system (679); autoimmune disease of urogenital tract (52); autoimmune disease of blood (35); autoimmune disease of cardiovascular system (150); immunodeficiency 85 (1); immunodeficiency 87 (2); immunodeficiency 89 (1); infantile onset multisystem autoimmune disease (4); X-linked immunodeficiency with magnesium defect, Epstein-Barr virus infection, and neoplasia (1); IgG4-related disease (1); VEXAS syndrome (1); autoimmune interstitial lung, joint, and kidney disease (1); PFAPA syndrome (1); CINCA syndrome (50); immune dysregulation-polyendocrinopathy-enteropathy-X-linked syndrome (3); membranous glomerulonephritis (33); Addison's disease (8); IgA glomerulonephritis (74); autoimmune disease of the nervous system (272); autoimmune lymphoproliferative syndrome (8); Anti-Neutrophil Cytoplasmic Antibody-Associated Vasculitis (16)
Further genes annotated only to more specific terms: 1043
Evidence codes: IEA electronic annotation

Associated genes (67):
- b2m (beta-2-microglobulin): marker via orthology, IEA based on B2M (Hsa)
- bcl2a (BCL2 apoptosis regulator a): implicated via orthology, IEA based on BCL2 (Hsa)
- bcl2b (BCL2 apoptosis regulator b): implicated via orthology, IEA based on BCL2 (Hsa)
- casp8 (caspase 8, apoptosis-related cysteine peptidase): marker via orthology, IEA based on CASP8 (Hsa)
- ccl35.1 (chemokine (C-C motif) ligand 35, duplicate 1): marker via orthology, IEA based on CCL4 (Hsa)
- ccl35.2 (chemokine (C-C motif) ligand 35, duplicate 2): marker via orthology, IEA based on CCL4 (Hsa), Ccl2 (Rno)
- ccl38.1 (chemokine (C-C motif) ligand 38, duplicate 1): marker via orthology, IEA based on Ccl2 (Rno)
- ccl38.6 (chemokine (C-C motif) ligand 38, duplicate 6): marker via orthology, IEA based on Ccl2 (Rno)
- ccr2 (C-C motif chemokine receptor 2): marker via orthology, IEA based on CX3CR1 (Hsa)
- cd28 (CD28 molecule): implicated via orthology, IEA based on CTLA4 (Hsa)
- csf3a (colony stimulating factor 3 (granulocyte) a): marker via orthology, IEA based on CSF3 (Hsa)
- csf3b (colony stimulating factor 3 (granulocyte) b): marker via orthology, IEA based on CSF3 (Hsa)
- dll4 (delta like canonical Notch ligand 4): marker via orthology, IEA based on Dll4 (Rno)
- epx (eosinophil peroxidase): marker via orthology, IEA based on MPO (Hsa)
- f3a (coagulation factor III, tissue factor a): marker via orthology, IEA based on F3 (Hsa)
- f3b (coagulation factor III, tissue factor b): marker via orthology, IEA based on F3 (Hsa)
- fas (Fas cell surface death receptor): marker via orthology, IEA based on FAS (Hsa)
- gpr132a (G protein-coupled receptor 132a): implicated via orthology, IEA based on Gpr132 (Mmu)
- gpr132b (G protein-coupled receptor 132b): implicated via orthology, IEA based on Gpr132 (Mmu)
- idh1 (isocitrate dehydrogenase (NADP(+)) 1): implicated via orthology, IEA based on IDH1 (Hsa)
- il10 (interleukin 10): marker via orthology, IEA based on Il10 (Rno)
- il17a/f1 (interleukin 17a/f1): marker via orthology, IEA based on Il17a (Rno)
- il17a/f2 (interleukin 17a/f2): marker via orthology, IEA based on Il17a (Rno)
- il17a/f3 (interleukin 17a/f3): marker via orthology, IEA based on Il17a (Rno)
- il1fma (interleukin-1 family member A): implicated via orthology, IEA based on IL1RN (Hsa)
- itcha (itchy E3 ubiquitin protein ligase a): implicated via orthology, IEA based on ITCH (Hsa)
- itchb (itchy E3 ubiquitin protein ligase b): implicated via orthology, IEA based on ITCH (Hsa)
- itgam.2 (integrin, alpha M (complement component 3 receptor 3 subunit), tandem duplicate 2): marker via orthology, IEA based on ITGAM (Hsa)
- mhc1uba (major histocompatibility complex class I UBA): implicated via orthology, IEA based on HLA-B (Hsa)
- mhc1uma (major histocompatibility complex class I UMA): implicated via orthology, IEA based on HLA-B (Hsa)
- mhc1zba (major histocompatibility complex class I ZBA): implicated via orthology, IEA based on HLA-B (Hsa)
- mhc1zca (major histocompatibility complex class I ZCA): implicated via orthology, IEA based on HLA-B (Hsa)
- mhc1zda (major histocompatibility complex class I ZDA): implicated via orthology, IEA based on HLA-B (Hsa)
- mhc1zea (major histocompatibility complex class I ZEA): implicated via orthology, IEA based on HLA-B (Hsa)
- mhc1zfa (major histocompatibility complex class I ZFA): implicated via orthology, IEA based on HLA-B (Hsa)
- mhc1zja (major histocompatibility complex class I ZJA): implicated via orthology, IEA based on HLA-B (Hsa)
- mhc2d8.45b1 (major histocompatibility complex class II d8.45b1): implicated via orthology, IEA based on HLA-DRB1 (Hsa); IEA based on HLA-DQB1 (Hsa), HLA-DRB1 (Hsa)
- mhc2daa (major histocompatibility complex class II DAA gene): implicated via orthology, IEA based on HLA-DQA1 (Hsa)
- mhc2dab (major histocompatibility complex class II DAB gene): implicated via orthology, IEA based on HLA-DRB1 (Hsa); IEA based on HLA-DQB1 (Hsa), HLA-DRB1 (Hsa)
- mhc2dbb (major histocompatibility complex class II DBB gene): implicated via orthology, IEA based on HLA-DQB1 (Hsa), HLA-DRB1 (Hsa); IEA based on HLA-DRB1 (Hsa)
- mhc2dcb (major histocompatibility complex class II DCB gene): implicated via orthology, IEA based on HLA-DQB1 (Hsa), HLA-DRB1 (Hsa); IEA based on HLA-DRB1 (Hsa)
- mhc2dga (major histocompatibility complex class II DGA gene): implicated via orthology, IEA based on HLA-DQA1 (Hsa)
- mhc2dgb (major histocompatibility complex class II DGB gene): implicated via orthology, IEA based on HLA-DQB1 (Hsa), HLA-DRB1 (Hsa); IEA based on HLA-DRB1 (Hsa)
- mmp2 (matrix metallopeptidase 2): marker via orthology, IEA based on MMP2 (Hsa)
- mmp9 (matrix metallopeptidase 9): marker via orthology, IEA based on MMP9 (Hsa)
- mpx (myeloid-specific peroxidase): marker via orthology, IEA based on MPO (Hsa)
- nod2 (nucleotide-binding oligomerization domain containing 2): implicated via orthology, IEA based on NOD2 (Hsa)
- notch1b (notch receptor 1b): marker via orthology, IEA based on Notch1 (Rno)
- parp1 (poly (ADP-ribose) polymerase 1): implicated via orthology, IEA based on PARP1 (Hsa)
- plcg1 (phospholipase C, gamma 1): implicated via orthology, IEA based on PLCG1 (Hsa)
- ptpn22 (protein tyrosine phosphatase non-receptor type 22): implicated via orthology, IEA based on PTPN22 (Hsa)
- rag1 (recombination activating 1): implicated via orthology, IEA based on RAG1 (Hsa)
- rpe65a (retinoid isomerohydrolase RPE65 a): implicated via orthology, IEA based on RPE65 (Hsa)
- rpe65b (retinoid isomerohydrolase RPE65 b): implicated via orthology, IEA based on RPE65 (Hsa)
- rpe65c (retinoid isomerohydrolase RPE65 c): implicated via orthology, IEA based on RPE65 (Hsa)
- sele (selectin E): marker via orthology, IEA based on Sell (Rno)
- si:busm1-194e12.8 (si:busm1-194e12.8): implicated via orthology, IEA based on HLA-DQA1 (Hsa)
- si:ch211-69b7.6 (si:ch211-69b7.6): implicated via orthology, IEA based on Ahnak (Rno)
- siae (sialic acid acetylesterase): implicated via orthology, IEA based on SIAE (Hsa)
- tnfa (tumor necrosis factor a (TNF superfamily, member 2)): marker via orthology, IEA based on TNF (Hsa)
- tnfb (tumor necrosis factor b (TNF superfamily, member 2)): marker via orthology, IEA based on TNF (Hsa)
- tnfrsf1a (tumor necrosis factor receptor superfamily, member 1a): marker via orthology, IEA based on TNFRSF1A (Hsa)
- tnfrsf1b (tumor necrosis factor receptor superfamily, member 1B): marker via orthology, IEA based on TNFRSF1B (Hsa)
- zgc:100846 (zgc:100846): implicated via orthology, IEA based on C9orf72 (Mmu)
- zgc:113337 (zgc:113337): implicated via orthology, IEA based on Cd200 (Mmu)
- zgc:123107 (zgc:123107): implicated via orthology, IEA based on HLA-DQA1 (Hsa)
- zmp:0000001138 (zmp:0000001138): marker via orthology, IEA based on B2M (Hsa)
